Organism: Mus musculus
Source: Gene Ontology annotations
Aspect: biological process
Evidence codes: IEA electronic annotation; ISO sequence orthology

Genes annotated directly (5):
- Alad (aminolevulinate, delta-, dehydratase): involved in, IEA
- Arsa (arylsulfatase A): involved in, ISO; IEA
- Arsb (arylsulfatase B): involved in, ISO
- Cpox (coproporphyrinogen oxidase): involved in, IEA
- S100b (S100 protein, beta polypeptide, neural): involved in, IEA

GO term: response to methylmercury
Any process that results in a change in state or activity of a cell or an organism (in terms of movement, secretion, enzyme production, gene expression, etc.) as a result of a methylmercury stimulus.
Identifier: GO:0051597
Synonyms: response to CH3-Hg+; response to MeHg+
Parent terms: is a response to chemical
